microRNA set: glutamic-type peptidase activity (GO:0070002)
Species: Homo sapiens
Database: miEAA, GO Annotations indirect mature

microRNAs (1):
hsa-miR-1226-3p
